ZNF507 (zinc finger protein 507)
Homo sapiens, ChEA3 tissue library, circulatory

Content: genes co-expressed with the factor in samples of this tissue

Co-expressed genes (300):
AVL9, ATE1, DPP8, APPL1, GUF1, XPO4, PDS5A, NAA25, PDS5B, ZC3H14, CHIC1, LATS1, ZNF24, FMR1, NHLRC2, SLF2, TMEM168, CUL5, MATR3, OTUD4, DDI2, RIF1, PKN2, CTDSPL2, ARFGEF1,
TASOR, QSER1, TMEM192, MYO9A, SEPSECS, TRIM33, ROCK2, PURB, INO80D, STXBP4, RPP14, RBM12B, ANGEL2, PPFIBP1, PCM1, KAT6A, RFX3, SLC35A3, ALG10B, CREB1, DENND6A, GTPBP10, MED13, QKI, MBTD1,
DICER1, ZDHHC21, HNRNPU, CPSF2, CASD1, ATP6V0A2, LCOR, IREB2, DYRK1A, PTAR1, STRN, SP3, OTUD7B, HACE1, TAOK1, DNAJB14, CLOCK, ATAD2B, FOXN2, ARHGEF12, C2CD5, AGO3, TMED8, ZNF562, HAPSTR1,
ARIH1, USP34, ITPRIPL2, PIK3CA, ZNF780A, MMS22L, MCM9, ARMC8, ZNF37A, ZNF445, GCFC2, USF3, CTD-2311M21.2, PDE12, MTX3, ZNF621, SMAD2, UBN2, KMT2A, LNPEP, ICE2, VPS54, KRR1, GARNL3, PANK3,
POLK, RBM27, KANSL1L, CTD-2245F17.3, ZNF660, SCAI, AGO4, PTBP3, ZNF587, BAZ2B, ZNF770, CLASP2, CCP110, NCOR1, STK33, ZNF780B, RUFY2, ZNF546, ASPA, SMAD4, SHPRH, DCAF10, RC3H2, ZNF891, CHD9,
ZNF347, ZNF790, NCOA1, ZNF431, NR2C2, AKAP11, LARP4, BMS1P1, DGKH, MKLN1, ZNF440, TMEM106B, NUFIP2, ZBTB37, PPP4R3B, MTAP, DCAF17, AEBP2, RSF1, CIPC, DCAF16, ATXN7, ZKSCAN8, NIPBL, ZYG11B,
ZNF714, ABRAXAS1, PHC3, CELF1, GPATCH2L, MSL2, RREB1, TAS2R30, ASB3, PHIP, KIAA0825, DBT, ZNF224, LRIG2, MDM4, ATXN3, CPLANE1, BCLAF1, RBM26, RASA1, ZNF529, LRRC58, RP11-307A17.2, TBL1XR1, UBXN7,
XRN1, MED13L, RLIM, POU2F1, BRWD3, PFN1P2, SOS2, TJP1, DMAC2L, ZNF234, MGA, NSD3, ZMYM2, TTC7B, UBR1, DHX36, ELK4, FAM135A, SLK, SCAF8, C4BPB, VPS13C, SOS1, TNRC6B, RICTOR,
ARID2, SMAD5, ZNF480, CSMD3, UEVLD, PTBP2, SMG1, SUPT20H, SECISBP2, NF1, ZNF518A, ZBTB20, ZNF566, MRPL42, ZNF28, NCBP3, CCDC125, KRABD5, USP24, AL023806.1, CNTLN, METTL15, GTF2A1, ZNF200, BMP2K,
CARF, CACUL1, DPH6, ASH1L, SOCS4, TRMT9B, N4BP2, ZNF252P, XRCC2, ATRX, UBE3D, TNRC6A, TPH2, GLB1L3, NPHP3, KCNV1, EPS15, CASP8AP2, ANKRD17, FNTA, HOOK3, TRDMT1, NFAT5, LARP4B, NFXL1,
RBAK, ZNF678, CBR4, SREK1, VPS13B, LYRM7, PTEN, ZNF652, PALS2, PUS7L, MRE11, RC3H1, CPEB3, PTPRG, PPP6R3, PUM2, PAPOLA, METTL8, TRAPPC8, LDHAL6CP, EYS, ZNF254, PRR14L, FAM241A, GATAD1,
SCLT1, ZNF264, SLC25A16, RAB11FIP2, ZNF451, MUC20, SPG11, ZNF280D, NFX1, RP11-455G16.1, FGF13, ZBTB44, SLC35E3, PDE6A, FBXL4, ZNF765, PPP1R12A, BRWD1, AFF4, RP5-1063M23.3, ATG2B, MLLT10, SPOPL, TIGD1, FAM221A
